Kinase: PIK3CG (phosphatidylinositol-4,5-bisphosphate 3-kinase catalytic subunit gamma)
Organism: Homo sapiens
Source: KEA3, prePPI library
Content: binding partners predicted by PrePPI

Interacting proteins (216):
SLC25A20, PIGT, YWHAG, TRIM28, ALG13, SMPDL3A, STAT1, GPAM, PRMT7, PIK3CA, ABCG1, RHOH, STRADA, ROCK1, SMG1, BUB1B, PLCG1, LPGAT1, PIK3C2B, IRS1, PRKCZ, ADIPOQ, SPAG5, PI4KAP2, MYD88,
CD28, GRK2, PRKCH, ADNP, PIGM, TNFAIP8, ACAA1, RAB5A, YWHAZ, SET, PTAFR, GSN, AKT1, SH2D1A, GNB1, PLCG2, CPT2, SOCS3, CBL, PIK3C2G, IMPA1, PIK3R1, PIGB, SOAT2, JAK2,
BRAF, P2RY6, FIG4, ACOX2, NRAS, PRKAB1, GNG2, PRKCQ, AURKA, PI4KA, NCKAP1L, B4GALNT1, ARHGAP4, RABL3, CPT1A, PLPPR4, TEC, LCP2, PIK3CD, MPPE1, PIK3C2A, PITPNM3, RAB27A, ZNF282, ADCY7,
RPS6KB1, PIKFYVE, PRKCB, PIP5K1A, USP45, RAP2B, PIK3CG, EPHA8, CD37, MRAS, UTRN, CA8, GPD2, HRAS, PPARGC1A, CRK, GABARAPL1, IP6K2, HDAC1, SLA2, KRAS, FCMR, IGF1, PDE3B, RAB31,
UBC, ACSL5, PIP4K2A, ATG5, PTPN11, PTK2B, VAV1, LYN, PDE7A, SAMSN1, DGKD, PIK3CB, PIGA, LTB4R, GRM5, PI4KAP1, HCK, UBE2C, PDPK1, LRRK1, PRKCE, PIK3C3, PIP5K1B, FPR1, RAP1B,
MEF2C, CAB39L, PIK3R3, CHRM5, SON, PIK3R6, PEX13, PCNA, PTEN, SMAD2, SH3KBP1, KIT, ESR1, EVI2B, CXCR2, MTOR, PRKCD, NDC80, FYB1, PLCE1, PI4K2A, SOAT1, PGAP2, HSPA5, DGKE,
ITK, AKT3, IL6ST, IRS2, TPM2, HRH1, ETFDH, EHHADH, NOTCH1, INPP5D, GRB2, PIK3R5, CRKL, YWHAB, AKT2, IP6K1, CD74, ACSL1, BTK, CSK, SERINC1, RHOA, TOP2A, CAB39, PI4KB,
TGM2, FGR, PLEK, PLAUR, PRKAA2, YWHAH, YWHAQ, SQSTM1, SMAD3, PLAA, SMPD2, ACOX1, IKBKB, FLT1, GAB1, NOTCH2, SYK, CXCR4, STRADB, ERAS, PIK3R2, SUMO1, PRKAA1, VAV3, SEC14L2,
BCR, GAB2, PIP5K1C, AGK, SYNJ2, ZAP70, CD81, ITGB2, HCLS1, STK11, PIGN, AGT, RAB18, PLCB2, BECN1, RAP1A
